SLC9A3 (Homo sapiens): relations recorded in curated interaction databases

SLC9A3 interacts with CHP1 (BioGRID/HPRD) [PMID 12576672]; CHP2 (BioGRID/HPRD) [PMID 12576672]; DCAF6 (BioGRID) [PMID 36688959]; DDX39A (BioGRID) [PMID 32393512]; DRD3 (BioGRID) [PMID 24308971]; HNRNPH1 (BioGRID) [PMID 26760575]; LRP2 (HPRD) [PMID 10364184]; MAST2 (IntAct/HPRD) [PMID 16159897]; NEDD4L (BioGRID) [PMID 24831004, 34823064]; NHERF1 (BioGRID/HPRD) [PMID 14580213]; NHERF2 (BioGRID/HPRD) [PMID 9748260]; PDZK1 (BioGRID/HPRD) [PMID 14531806]; RAB5A (BioGRID) [PMID 33095475]; SHANK2 (HPRD) [PMID 16293618]; USP10 (BioGRID) [PMID 33095475]; USP48 (BioGRID) [PMID 24308971, 33903120]; USP7 (BioGRID) [PMID 33095475].
SLC9A3 is in a complex with ACTN4 (CORUM) [PMID 11948184]; NHERF2 (CORUM) [PMID 11948184].